# Mouse 375 VLMC

Organism: Mus musculus
Source: Enrichr library Allen Brain Atlas 10x scRNA 2021
Set type: marker genes of a cell type
Resource: https://portal.brain-map.org/

Up-regulated or higher (46):
Aff1, Atp1a2, Bicc1, Cemip, Clmp, Col15a1, Col4a1, Col4a2, Colec12, Cp, Cst3, Cuedc1, Cxcl12, Ece1, Fgfr1, Flrt2, Ftl1, Gab2, Ghr, H3f3b, Imp3, Il34, Itih5, Kif13b, Lamc1,
Laptm4a, LHFP, Lrp1, Malat1, Nupr1, Pard3, Phlda1, Plat, Ptn, Rbm39, Rbms1, Rin2, Ror1, Rrbp1, S100a6, Slc7a11, Timp3, Tnfrsf19, Tpcn1, Zbtb20, Zeb1

Down-regulated or lower (535):
1110004F10Rik, 1700030F04Rik, 2900097C17RIK, Aak1, AC149090.1, AC154200.1, Acadsb, Acin1, Actg1, Actr2, Actr3, Adcy1, Adgrl3, Afdn, Aff4, Akap8l, Akr1a1, Akt3, Ambra1, Anapc11, Ank2, Ankhd1, Ankrd11, Ankrd12, Ankrd17,
Anks1b, Aopep, Aplp2, App, Appl1, Araf, Arb2a, Arf1, Arf5, Arglu1, Arhgap26, Arhgap32, Arhgap5, Arid1a, Arid1b, Arih1, Arl3, Arln, Arpp19, Ash1l, Asic2, Asxl2, Atf2, Atp2a2, Atp2b1,
Atp2c1, Atp5f1a, Atp5f1e, Atp5if1, Atp5mc1, Atp5mf, Atp5mg, Atp5pf, Atp6v0a1, Atp6v0b, Atp6v0d1, Atp6v1a, Atp6v1f, Atrx, Atxn7l3b, B230219D22Rik, Bclaf1, Birc6, Bmpr2, Bnip3l, Bptf, Braf, Brk1, Brwd1, Bsg,
Btbd1, Btbd9, Cacna1c, Cacna2d1, Calm1, Calm2, Calm3, Calr, Camk2n1, Camta1, Canx, Caprin1, Cbx5, Ccni, Ccnt2, Ccny, Cd47, Cdc42bpa, Cdc50a, Cdk14, Celf1, Cfl1, Chchd10, Chd2, Chmp4b,
Ckb, Clcn3, Clstn1, Cltc, Cnbp, Cnot4, Cnot6, Coa3, Copa, Cox14, Cox6a1, Cox6b1, Cox6c, Cox7a2, Cox7a2l, Cox7c, Coxfa4, Crebbp, Csde1, Csmd1, Csnk1a1, Cspp1, Ctla4, Cul1, Cwc15,
Cx3cl1, D8Ertd738e, Dctn4, Ddah1, Ddx17, Ddx3x, Ddx5, Ddx6, Dennd1a, Dgkb, Dlg2, Dlgap1, Dnajc6, Dock7, Dpysl2, Dst, Dync1h1, Dynll1, Dynlrb1, Eef1g, Eef2, Eif1, Eif1b, Eif3h, Eif4a1,
Eif4a2, Eif4g2, Eif4g3, Eif4h, Eif5, Eif5a, Elof1, Emc10, Emc6, Exoc4, Fam168a, Fau, Fbxl17, Fbxo11, Fkbp1a, Fnip1, Frmd4a, Frmpd4, Fto, Ftx, Fus, Gabarap, Gabarapl1, Gabarapl2, Gapvd1,
Ggps1, Glg1, Glrb, Gm10036, Gm10073, Gm10076, GM26848, Gnaq, Gnb1, Golm2, Gpatch8, Gpm6a, Gpm6b, Gria3, Gsk3b, Gtf2a2, Gtf2i, H2az1, Hdgfl3, Herc1, Hint1, Hivep2, Hmgb1, Hmgn3, Hnrnpa2b1,
Hnrnpk, Hnrnpl, Hsbp1, Hsp90ab1, Hsp90b1, Hspa8, Ift20, Igf2bp3, Iscu, Itch, Itfg1, Itm2c, Kalrn, Kansl1, Kcnip4, Kif1b, Kif5b, Klf13, Kmt2a, Kmt2c, Kmt2e, Large1, Lcor, Lncpint, Lnpep,
Lrba, Lrrtm4, Luc7l2, Magi2, Man1a2, Map1lc3a, Map4, Mapk1, Mark3, Mat2a, Mbd5, Mbnl2, Mcrip1, Med28, Meg3, Micos10, Mkln1, Mllt10, Morf4l2, Mpc1, Mrfap1, mt-Nd3, mt-Nd4l, mt-Nd5, Psap, Mtch1,
Mtcl1, Mtdh, Mtpn, Mycbp2, Myl12b, Naca, Nav1, Ncbp2as2, Ncoa1, Ncor1, Ndufa2, Ndufa5, Ndufa7, Ndufc1, Ndufv3, Nedd4, Nedd4l, Nedd8, Nf1, Nfib, Nisch, Nkain2, Nktr, Nlgn1, Nlk,
Nlrc4, Nop10, Nrg1, Nrg3, Nrxn1, Nrxn2, Nrxn3, Nsd3, Nsf, Nucks1, Nufip2, Oaz1, Oaz2, Oip5os1, Orc5, Pafah1b1, Papola, Pcbp2, Pcnp, Pde1a, Pde4d, Pea15a, Pfdn5, Pgrmc1, Phactr1,
Pias1, Pja2, Pnisr, Polr2m, Ppia, Ppig, Ppp1r12a, Ppp1r2, Ppp3ca, Ppp3cb, Prickle2, Prkcb, Prkn, Prrc2b, Ptges3, Ptk2, Ptms, Ptp4a2, Ptprd, Ptprs, Pum1, Pura, Purb, R3hdm1, R3hdm4,
Rab10, Rab11b, Rab12, Rab14, Rab1a, Rab28, Rab2a, Rab6a, Rab7, Rabep1, Rabgap1l, Rac1, Ralbp1, Rapgef4, Raph1, Rbbp6, Rbfox1, Rbfox2, Rbm25, Rere, Rheb, Rnf10, Rnf11, Rnf7, Rock1,
Rock2, Rpl10a, Rpl11, Rpl17, Rpl18, Rpl19, Rpl22, Rpl22l1, Rpl23, Rpl24, Rpl27-ps3, Rpl27a, Rpl28, Rpl29, Rpl3, Rpl34, Rpl35a, Rpl35rt, Rpl36, Rpl37, Rpl37a, Rpl38, Rpl39, Rpl4, Rpl5,
Rpl6, Rpl7, Rplp0, Rplp1, Rps10, Rps11, Rps12-ps3, Rps15, Rps16, Rps17, Rps18, Rps18-ps5, Rps20, Rps24, Rps26, Rps3, Rps3a1, Rps4x, Rps5, Rps6, Rps7, Rps9, Rpsa, Rrm2b, Rsbn1l,
Rsrc2, Rsrp1, Rtn1, Rtn3, Rtn4, Sbno1, Scd2, Scmh1, Sdf4, Sec62, Selenok, Selenot, Sem1, Senp6, Senp7, Septin7, Serinc1, Skp1, Slc16a2, Slc25a4, Slc2a13, Sltm, Smarca2, Smarcc2, Smdt1,
Smim10l1, Snrnp70, Snx3, Sobp, Sorbs1, Sorcs1, Spaca7b, Spag5, Spag6l, Spag9, Spcs1, Spop, Sptan1, Srgap2, Srp14, Srp9, Srpk2, Srrm2, Srsf1, Srsf11, Srsf2, Srsf3, Ssbp2, Ssh2, Ssr1,
St13, Strbp, Strn3, Stxbp1, Sub1, Sumf1, Sumo1, Swi5, Syt1, Taf1c, Tasp1, Tbc1d2b, Tbc1d5, Tceal9, Tecpr2, Thra, Thrb, Timm13, Timm8b, Tle5, Tm2d1, Tm9sf3, Tma7, Tmcc1, Tmem181a,
Tmem234, Tmem256, Tmem9b, Tnrc6b, Tnrc6c, Tom1l2, Top1, Tpt1, Tra2a, Tra2b, Trappc6b, Trio, Trip12, Tsc22d1, Tspan3, Tspan7, Ttc14, Ttc3, Tubb5, Tut4, Ubb, Ube2d2a, Ube2d3, Ube2e2, Ube2k,
Ube2w, Ube3a, Ubn2, Uhrf2, Ulk2, Uqcr10, Uqcr11, Uqcrb, Uqcrh, Uqcrq, Usp32, Usp34, Usp50, Usp9x, Vamp2, Vamp4, Wac, Wdfy3, Wdr89, Yaf2, Ypel3, Ywhab, Ywhae, Ywhag, Ywhaq,
Ywhaz, Zbtb38, Zbtb7a, Zcchc7, Zfand5, Zfp280d, Zfp706, Zmynd11, Zmynd8
